epithelial cell differentiation involved in prostate gland development
Canis lupus familiaris, Gene Ontology annotations

The process in which a relatively unspecialized cell acquires specialized features of an epithelial cell of the prostate gland.

Identifier: GO:0060742
Parent terms: is a developmental process involved in reproduction; is a epithelial cell differentiation; part of prostate gland development
Aspect: biological process
Evidence codes: IEA electronic annotation

Genes annotated directly (1):
- PSAP (prosaposin): involved in, IEA
